OR51B4 (Homo sapiens): relations recorded in curated interaction databases

OR51B4 interacts with ZBTB1 (BioGRID) [PMID 24657165].